# GOBP_PRE_B_CELL_DIFFERENTIATION

Organism: Homo sapiens
Source: MSigDB 2026.2.Hs, GO biological process

pre-B cell differentiation

Members (7):
ATM, CFB, IGHM, LAPTM5, LRRC8A, RAG1, RAG2

Exact source: GO:0002329
